microRNA set: EDNRA
Species: Homo sapiens
Database: miEAA, NPInter mature

microRNAs (37):
hsa-miR-1200, hsa-miR-1226-3p, hsa-miR-1237-3p, hsa-miR-125b-2-3p, hsa-miR-129-2-3p, hsa-miR-136-3p, hsa-miR-203a-3p, hsa-miR-22-3p, hsa-miR-224-3p, hsa-miR-27a-3p, hsa-miR-27b-3p, hsa-miR-30a-3p, hsa-miR-30b-3p, hsa-miR-30c-1-3p, hsa-miR-30d-3p, hsa-miR-30e-3p, hsa-miR-3182, hsa-miR-329-3p, hsa-miR-342-3p, hsa-miR-345-5p, hsa-miR-362-3p, hsa-miR-365a-3p, hsa-miR-374b-3p, hsa-miR-4265, hsa-miR-4296,
hsa-miR-4297, hsa-miR-4314, hsa-miR-4322, hsa-miR-507, hsa-miR-513b-5p, hsa-miR-513c-5p, hsa-miR-514b-3p, hsa-miR-522-3p, hsa-miR-545-3p, hsa-miR-603, hsa-miR-622, hsa-miR-628-3p
